Organism: Homo sapiens
Source: GeneSigDB
Tissue: Stem Cell
Study organism: Human
Platform: affy_U133A
Source paper: PMID 15374877, Table11

Genes (92):
ACVR1B, ADM, AK4, ANGPTL4, AXL, BCL6, CASK, CCNG2, CDH2, CDKN1C, COL18A1, COL1A2, COL4A1, COL4A2, COL5A1, COL9A1, CREB3L2, CUBN, CX3CL1, CXCR4, DUSP6, EDN1, EGLN1, EGLN3, ENPP1,
EPOR, ERO1A, FKBP9, GABRP, GADD45B, GDF10, GRK5, HES1, HIF3A, HIVEP2, IGFBP3, INHBE, INSR, ITM2A, ITPR2, LEPROT, LIMS1, LOX, LOXL2, MAFF, MEF2A, MXI1, NDRG1, NFATC4, NOTCH4,
NPAS2, NPR1, OPN3, P4HA2, PAM, PDGFB, PELI2, PGF, PLCG2, PLOD1, PLOD2, PPARG, PTGIS, PTGS1, PTPRB, PTPRF, PTPRR, RASSF2, RGS3, RHOBTB1, RLN1, RPS6KA2, RRAS, SHOX2, SIRT3,
SMAD6, SOX4, SPECC1L, STC1, STC2, TCF7L1, TLE1, TNFRSF10B, TNFRSF14, TRIO, TXNIP, VEGFC, VLDLR, WASF2, ZBTB1, ZHX2, ZNF292

Signature: StemCell_Manalo05_129genes
Table 1. Selected genes induced by both hypoxia and AdCA5
